Gene set: hypothyroidism
Species: Homo sapiens
Database: Harmonizome dataset HPO Gene-Disease Associations
Description: A deficiency of thyroid hormone. (Experimental Factor Ontology, EFO_0004705)
Link: http://compbio.charite.de/hpoweb/showterm?id=HP:0000821
Set type: phenotype
Association: gene-phenotype associations by mapping disease genes to disease phenotypes
Measurement: association by data aggregation

Genes (120):
SLC26A4, BUB1B, GNAS, TRH, VPS33B, PAX8, ACP5, MT-TL1, FMR1, MT-TW, PRDM16, BUB1, GP1BB, ADA, EIF2AK3, SLC16A2, HBB, ARVCF, TF, POU1F1, WFS1, THRA, KCNAB2, RAG2, GTF2I,
DCLRE1C, NIN, HESX1, FOXE1, LRP4, GABRD, CTNS, HSD17B3, MT-CO3, MT-TF, UFD1, LIG4, RAB40AL, SLC5A5, CP, FOXI1, SEMA3E, VIPAS39, LRBA, DUOXA2, MT-CO1, TPO, KAT6B, STAT3, PROP1,
THRB, FLII, ABCC6, NKX2-5, MT-TH, PDE4D, CHD7, TBX1, MT-TS1, RAG1, COMT, TSHR, SALL1, NPHS1, SETBP1, LIMK1, SKI, HNF1B, SHH, TSHB, IL7R, HPD, BAZ1B, TSC2, FUCA1,
MT-ND5, KISS1R, FBLN5, IYD, HIRA, TRHR, CLIP2, RMRP, SCN4A, RFC2, PTEN, GATA1, MT-TQ, ELN, MT-TS2, MT-ND4, CEP57, MT-ND1, NKX2-1, GTF2IRD1, IL2RG, MT-CO2, BMP4, BUB3, LHX3,
LEPR, ALMS1, TG, EFEMP2, LHX4, KCNJ10, PMM2, KMT2D, CISD2, TBL2, FOXP3, LIFR, SOX3, ARNT2, TSC1, RAI1, DUOX2, GLIS3, MT-ND6, UBR1
